Organism: Rattus norvegicus
Source: Alliance of Genome Resources disease annotations
Evidence codes: IEA electronic annotation

Associated genes (1):
- C4a (complement C4A (Rodgers blood group)): implicated via orthology, IEA based on C4A (Hsa)

Disease: complement component 4A deficiency
A complement deficiency that is characterized by recurrent bacterial infections, caused by C4A deficiency.
Identifier: DOID:0060297
Synonyms: C4AD; C4A Deficiency
Parent terms: is a complement deficiency
